Organism: Homo sapiens
Source: Enrichr library DisGeNET
Set type: genes associated with a disease
Resource: https://www.disgenet.org

Genes (32):
- PTPN11 (protein tyrosine phosphatase non-receptor type 11)
- EYA1 (EYA transcriptional coactivator and phosphatase 1)
- FLNA (filamin A)
- TPM2 (tropomyosin 2)
- TRPS1 (transcriptional repressor GATA binding 1)
- LGI4 (leucine rich repeat LGI family member 4)
- CUL7 (cullin 7)
- C19orf12 (chromosome 19 open reading frame 12)
- MYH7 (myosin heavy chain 7)
- PAX3 (paired box 3)
- ATP6V0A2 (ATPase H+ transporting V0 subunit a2)
- DES (desmin)
- PAX1 (paired box 1)
- PYROXD1 (pyridine nucleotide-disulphide oxidoreductase domain 1)
- SGCD (sarcoglycan delta)
- POGLUT1 (protein O-glucosyltransferase 1)
- LMNA (lamin A/C)
- TK2 (thymidine kinase 2)
- RAF1 (Raf-1 proto-oncogene, serine/threonine kinase)
- CRPPA (CDP-L-ribitol pyrophosphorylase A)
- CCDC8 (coiled-coil domain containing 8 subunit of 3M complex)
- SEPTIN9
- FHL1 (four and a half LIM domains 1)
- VCP (valosin containing protein)
- BRAF (B-Raf proto-oncogene, serine/threonine kinase)
- CAPN3 (calpain 3)
- KCNJ2 (potassium inwardly rectifying channel subfamily J member 2)
- OBSL1 (obscurin like cytoskeletal adaptor 1)
- TRPV4 (transient receptor potential cation channel subfamily V member 4)
- SQSTM1 (sequestosome 1)
- SGCB (sarcoglycan beta)
- FRG1 (FSHD region gene 1)

Gene set: Scapular weakness
